# Seizure, Febrile, Simple

Organism: Homo sapiens
Source: Harmonizome dataset DisGeNET Gene-Disease Associations
Set type: disease
Association: gene-disease associations curated from genetic association studies
Measurement: genetic association by data aggregation from genome-wide association and other genetic association studies

Genes (13):
STX1B, ANO3, SCN9A, GABRG2, SCN1B, SCN1A, SCN2A, CSNK1G2, IMPA2, APOE, IL1B, CSNK1G3, CSNK1D

Link: https://www.disgenet.org/browser/0/1/0/C0149886
